PMC2747343__F1
Homo sapiens, Harmonizome dataset PFOCR Pathway Figure Associations 2023

Ingenuity pathway analysis shows 17 genes from the 180 genes associated with the NF-E2-related factor-2 (NRF-2)-mediated oxidative stress response pathway (Pathway Figure Optical Character Recognition, )

Study: PMC2747343
Link: https://pfocr.wikipathways.org/figures/PMC2747343__F1.html
Set type: pathway

Genes (16):
AKR1A1, AOX1, ATF4, CAT, CBR1, CCT7, CP, DNAJC3, FTL, GSTK1, GSTP1, HSPB8, JUN, PROX1, PXN, SOD1
